TG(24:1(15Z)/14:1(9Z)/20:4(8Z,11Z,14Z,17Z))
Homo sapiens, Harmonizome dataset HMDB Metabolites of Enzymes

Link: http://www.hmdb.ca/metabolites/HMDB52040
Set type: metabolite
Association: protein-metabolite associations by manual literature curation
Measurement: association by literature curation

Genes (34):
- SLC27A1 (solute carrier family 27 member 1)
- MOGAT2 (monoacylglycerol O-acyltransferase 2)
- CES1 (carboxylesterase 1)
- MGLL (monoglyceride lipase)
- PNLIP (pancreatic lipase)
- CEL (carboxyl ester lipase)
- APOA4 (apolipoprotein A4)
- LIPE (lipase E, hormone sensitive type)
- LPL (lipoprotein lipase)
- APOE (apolipoprotein E)
- CPT2 (carnitine palmitoyltransferase 2)
- LIPA (lipase A, lysosomal acid type)
- APOB (apolipoprotein B)
- LIPC (lipase C, hepatic type)
- CPT1A (carnitine palmitoyltransferase 1A)
- LIPG (lipase G, endothelial type)
- PNLIPRP2 (pancreatic lipase related protein 2 (gene/pseudogene))
- PNLIPRP1 (pancreatic lipase related protein 1)
- DGAT2 (diacylglycerol O-acyltransferase 2)
- CPT1B (carnitine palmitoyltransferase 1B)
- MOGAT3 (monoacylglycerol O-acyltransferase 3)
- APOC3 (apolipoprotein C3)
- APOA5 (apolipoprotein A5)
- LIPF (lipase F, gastric type)
- APOA1 (apolipoprotein A1)
- MTTP (microsomal triglyceride transfer protein)
- CETP (cholesteryl ester transfer protein)
- PLB1 (phospholipase B1)
- CD36 (CD36 molecule (CD36 blood group))
- MOGAT1 (monoacylglycerol O-acyltransferase 1)
- DGAT1 (diacylglycerol O-acyltransferase 1)
- P4HB (prolyl 4-hydroxylase subunit beta)
- PNPLA3 (patatin like domain 3, 1-acylglycerol-3-phosphate O-acyltransferase)
- PNPLA4 (patatin like domain 4, phospholipase and triacylglycerol lipase)
